Compounds and their targets, Probes & Drugs
Organism: Homo sapiens

PD127863: PRMT5 (biochemical pActivity 9.0)
PRMT5-IN-3: PRMT5 (biochemical pActivity 9.0; cellular pActivity 8.96); WDR77 (cellular pActivity 10.94)
PRMT5-IN-2: PRMT5 (biochemical pActivity 9.85); WDR77 (biochemical pActivity 8.85; cellular pActivity 9.62)
PD218148: PRMT5 (cellular pActivity 4.33); WDR77 (cellular pActivity 4.33); FPR2 (cellular pActivity 5.0)
PD218790: PRMT5 (cellular pActivity 4.86); WDR77 (cellular pActivity 4.86)
PD217085: PRMT5 (cellular pActivity 5.62); WDR77 (cellular pActivity 5.62)
PD217102: PRMT5 (cellular pActivity 5.82); WDR77 (cellular pActivity 5.82)
LLY-284: PRMT5 (cellular pActivity 5.97); WDR77 (cellular pActivity 5.97)
PD217293: PRMT5 (cellular pActivity 6.03); WDR77 (cellular pActivity 6.03)
PD217775: PRMT5 (cellular pActivity 7.0)
PD218290: PRMT5 (cellular pActivity 7.64); WDR77 (cellular pActivity 7.64)
PD194035: PRMT5 (cellular pActivity 7.66); WDR77 (cellular pActivity 7.7)
DW14800: PRMT5 (cellular pActivity 7.77); WDR77 (cellular pActivity 7.77)
PD224745: PRMT5 (covalent; biochemical pActivity 4.11); WDR77 (cellular pActivity 4.26)
PD224748: PRMT5 (covalent; biochemical pActivity 4.24); WDR77 (cellular pActivity 4.45)
BRD0639: PRMT5 (covalent; biochemical pActivity 4.31); RIOK1 (biochemical pActivity 4.86; cellular pActivity 4.96); WDR77 (cellular pActivity 5.12)
PD224752: PRMT5 (covalent; biochemical pActivity 4.38); WDR77 (cellular pActivity 4.5)
PD224749: PRMT5 (covalent; biochemical pActivity 4.44); WDR77 (cellular pActivity 4.14)
PD224741: PRMT5 (covalent; biochemical pActivity 5.1); WDR77 (cellular pActivity 4.83)
PD224743: PRMT5 (covalent; biochemical pActivity 5.7); WDR77 (cellular pActivity 6.52)
PRMT5-IN-20: PRMT5 (inhibitor)
PF-06939999: PRMT5 (inhibitor)
PRMT5 inhibitor D3: PRMT5 (inhibitor; biochemical pActivity 7.68); WDR77 (biochemical pActivity 7.33); KCNH2 (cellular pActivity 4.82)
LLY-283: PRMT5 (inhibitor; biochemical pActivity 7.7; cellular pActivity 7.6); WDR77 (cellular pActivity 8.02)
ONAMETOSTAT: PRMT5 (inhibitor; biochemical pActivity 9.2; cellular pActivity 9.6); WDR77 (cellular pActivity 9.89)
PD194752: PRMT5 (inhibitor; covalent)
PD195119: PRMT5 (inhibitor; covalent)
SGC2085: PRMT6 (biochemical pActivity 5.28); CARM1 (inhibitor; biochemical pActivity 7.3; cellular pActivity 7.3)
TP-064: PRMT6 (biochemical pActivity 5.89); PRMT8 (biochemical pActivity 5.09); CARM1 (inhibitor; biochemical pActivity 8.15; cellular pActivity 6.42)
SGC6870: PRMT6 (inhibitor; biochemical pActivity 7.11; cellular pActivity 6.22)
EPZ020411: PRMT6 (inhibitor; biochemical pActivity 8.0)
PRMT7-IN-2: PRMT7 (cellular pActivity 6.4)
DS-437: PRMT7 (inhibitor; biochemical pActivity 4.43; cellular pActivity 5.16); PRMT5 (biochemical pActivity 4.6; cellular pActivity 4.83); WDR77 (biochemical pActivity 4.6; cellular pActivity 4.83)
DS-437: PRMT7 (inhibitor; biochemical pActivity 5.22); PRMT5 (inhibitor; biochemical pActivity 5.23)
EPZ020411: PRMT8 (biochemical pActivity 6.65); PRMT1 (cellular pActivity 6.04); PRMT6 (inhibitor; biochemical pActivity 8.0; cellular pActivity 7.2)
MRK-990: PRMT9 (biochemical pActivity 7.42); PRMT5 (biochemical pActivity 6.9)
MRK-990: PRMT9 (inhibitor; biochemical pActivity 8.0; cellular pActivity 6.84); PRMT5 (inhibitor; biochemical pActivity 7.52; cellular pActivity 6.28)
WAY-354633: PRNP (biochemical pActivity 4.92)
WAY-634922: PRNP (biochemical pActivity 5.14)
WAY-625841: PRNP (biochemical pActivity 5.14)
